Organism: Homo sapiens
Source: Enrichr library PFOCR Pathways 2023
Set type: genes read from a pathway figure of a published paper
Resource: https://pfocr.wikipathways.org/

Genes (27):
BLNK, CEACAM1, CEACAM2, CEACAM5, CEACAM7, COL10A1, COL11A1, COL4A1, GALNT12, GCNT3, KRT13, LOX, MMP3, MUC5B, MUC7, NUCB2, PLAC8, POSTN, PRSS2, RHCG, SERPINH1, SORBS2, SPARC, SPRR3, STATH,
SULF1, TCN1

Gene set: PMC5943339 F3
Study: PMC5943339
